microRNA set: somatic diversification of immune receptors via somatic mutation
Species: Homo sapiens
Database: miEAA, miRPathDB GO Biological process mature

microRNAs (2):
hsa-miR-1231 hsa-miR-34c-5p
